Organism: Homo sapiens
Source: Enrichr library Elsevier Pathway Collection
Set type: genes taking part in a curated pathway
Resource: http://www.transgene.ru/disease-pathways/

Genes (20):
- ACVRL1 (activin A receptor like type 1)
- ID1 (inhibitor of DNA binding 1)
- TGFB1 (transforming growth factor beta 1)
- SMAD2 (SMAD family member 2)
- SMAD4 (SMAD family member 4)
- SMAD5 (SMAD family member 5)
- MYH11 (myosin heavy chain 11)
- MMP14 (matrix metallopeptidase 14)
- KLF4 (KLF transcription factor 4)
- SRF (serum response factor)
- SMAD3 (SMAD family member 3)
- MYOCD (myocardin)
- SMAD1 (SMAD family member 1)
- TGFBR1 (transforming growth factor beta receptor 1)
- ACTA2 (actin alpha 2, smooth muscle)
- TGFBR2 (transforming growth factor beta receptor 2)
- ID2 (inhibitor of DNA binding 2)
- TAGLN (transgelin)
- FN1 (fibronectin 1)
- GATA6 (GATA binding protein 6)

Set: Vascular Smooth Muscle Cell/Pericyte Differentiation and Proliferation
